MP:0009831 abnormal sperm midpiece morphology
Mus musculus, Enrichr library MGI Mammalian Phenotype 2017

Set type: genes associated with a phenotype

Genes (19):
Ppp3cc, Tmf1, Ppp1cc, Nsun7, Tekt4, Brwd1, Tnp2, Nectin2, Pip5k1a, Odf2, Ppp3r2, Slc26a8, Baz1a, Selenop, Odf1, Ube2b, Spata6, Gpx4, Eno4
